Organism: Pseudomonas aeruginosa PAO1
Source: Gene Ontology annotations
Aspect: molecular function
Evidence codes: IBA biological aspect of ancestor; IEA electronic annotation

Genes annotated directly (4):
- kdpC (potassium-transporting ATPase subunit C): enables, IEA; IBA
- kdpA (potassium-transporting ATPase subunit A): enables, IEA; IBA
- kdpF (potassium-transporting ATPase subunit F): enables, IEA
- kdpB (potassium-transporting ATPase subunit B): enables, IEA; IBA

GO term: P-type potassium transmembrane transporter activity
Enables the transfer of a solute or solutes from one side of a membrane to the other according to the reaction: ATP + H2O + K+(out) = ADP + phosphate + K+(in).
Identifier: GO:0008556
Synonyms: ATP-dependent potassium transmembrane transporter activity; K+-transporting ATPase activity; potassium transmembrane transporter activity, phosphorylative mechanism; potassium transporting ATPase activity; potassium-transporting ATPase activity; potassium-uptake-ATPase activity
Parent terms: is a potassium ion transmembrane transporter activity; is a P-type ion transporter activity; is a ATPase-coupled monoatomic cation transmembrane transporter activity
